# long-chain fatty-acyl-CoA catabolic process

Organism: Gallus gallus
Source: Gene Ontology annotations
Aspect: biological process
Evidence codes: IEA electronic annotation

The chemical reactions and pathways resulting in the breakdown of long-chain fatty-acyl-CoAs, any derivative of coenzyme A in which the sulfhydryl group is in a thioester linkage with a long-chain fatty-acyl group. A long-chain fatty acid has an aliphatic tail containing 13 to 22 carbons.

Genes annotated directly (1):
- ACOT7 (acyl-CoA thioesterase 7): involved in, IEA

Identifier: GO:0036116
Synonyms: long-chain fatty-acyl-CoA breakdown; long-chain fatty-acyl-CoA catabolism; long-chain fatty-acyl-CoA degradation
Parent terms: is a long-chain fatty-acyl-CoA metabolic process; is a fatty-acyl-CoA catabolic process
